termination of RNA polymerase I transcription
Bos taurus, Gene Ontology annotations

A transcription termination process that completes the production of a ribosomal RNA transcript. RNAP I termination requires binding of a terminator protein to specific sequences downstream of the transcription unit.

Identifier: GO:0006363
Synonyms: RNA polymerase I transcription termination; transcription termination from Pol I promoter; transcription termination from RNA polymerase I promoter
Parent terms: is a DNA-templated transcription termination; part of transcription by RNA polymerase I
Aspect: biological process
Evidence codes: IBA biological aspect of ancestor; IEA electronic annotation; ISS sequence or structural similarity

Genes annotated directly (3):
- CAVIN1 (caveolae associated protein 1): involved in, IBA; IEA
- LIPE (lipase E, hormone sensitive type): involved in, ISS PMID:9582279
- POLR1H (RNA polymerase I subunit H): involved in, IBA
